Organism: Homo sapiens
Source: Harmonizome dataset TISSUES Text-mining Tissue Protein Expression Evidence Scores
Set type: tissue
Association: protein-tissue associations from automated text-mining of biomedical literature
Measurement: association by text-mining

Genes (10):
AVP, IL1B, EIF4G2, MEA1, OXT, GDF5, GABBR1, PGF, GRP, NTS

Gene set: ventral septal area
